Set: Decreased Lactotroph Cell Number MP:0008332
Species: Mus musculus
Database: Enrichr library MGI Mammalian Phenotype Level 4 2024
Set type: genes associated with a phenotype
Resource: http://www.informatics.jax.org/

Genes (10):
- Prl (prolactin)
- Lhx3 (LIM homeobox protein 3)
- Npc1 (NPC intracellular cholesterol transporter 1)
- Cdk4 (cyclin dependent kinase 4)
- Cga (glycoprotein hormones, alpha subunit)
- Esr1 (estrogen receptor 1 (alpha))
- Gal (galanin and GMAP prepropeptide)
- Pax8 (paired box 8)
- Slc6a3 (solute carrier family 6 (neurotransmitter transporter, dopamine), member 3)
- Gsx1 (GS homeobox 1)
